Organism: Schizosaccharomyces pombe
Source: Gene Ontology annotations
Aspect: biological process
Evidence codes: IEA electronic annotation; IMP mutant phenotype

Genes annotated directly (2):
- scs2 (VAP family protein): involved in, IMP PMID:39239853; IEA
- scs22 (VAMP/synaptobrevin-associated protein family protein): involved in, IMP PMID:39239853; IEA

GO term: negative regulation of 1-phosphatidyl-1D-myo-inositol 4,5-bisphosphate biosynthetic process
Any process that stops, prevents or reduces the frequency, rate or extent of 1-phosphatidyl-1D-myo-inositol 4,5-bisphosphate biosynthetic process.
Identifier: GO:1902647
Synonyms: down regulation of 1-phosphatidyl-1D-myo-inositol 4,5-bisphosphate anabolism; down regulation of 1-phosphatidyl-1D-myo-inositol 4,5-bisphosphate biosynthesis; down regulation of 1-phosphatidyl-1D-myo-inositol 4,5-bisphosphate biosynthetic process; down regulation of 1-phosphatidyl-1D-myo-inositol 4,5-bisphosphate formation; down regulation of 1-phosphatidyl-1D-myo-inositol 4,5-bisphosphate synthesis; down-regulation of 1-phosphatidyl-1D-myo-inositol 4,5-bisphosphate anabolism
Parent terms: is a negative regulation of phospholipid biosynthetic process; is a regulation of 1-phosphatidyl-1D-myo-inositol 4,5-bisphosphate biosynthetic process
Regulates: negatively regulates 1-phosphatidyl-1D-myo-inositol 4,5-bisphosphate biosynthetic process
